Gene set: regulation of proteolysis (GO:0030162)
Species: Saccharomyces cerevisiae
Database: YeastEnrichr library GO Biological Process 2018
Set type: genes annotated to a Gene Ontology biological process

Genes (11):
- KAP95 (karyopherin beta)
- NUP53 (FG-nucleoporin NUP53)
- NUP60 (FG-nucleoporin NUP60)
- PBI2 (Pbi2p)
- PHB1 (prohibitin subunit PHB1)
- PHB2 (prohibitin subunit PHB2)
- PSE1 (importin PSE1)
- RIM21 (Rim21p)
- RUB1 (NEDD8 family protein RUB1)
- TFS1 (Tfs1p)
- YIL001W (uncharacterized protein)
